ZXDC (ZXD family zinc finger C)
Homo sapiens, ChEA3 tissue library, lymphatic

Content: genes co-expressed with the factor in samples of this tissue

Co-expressed genes (300):
ZZEF1, HTT, SLC35E2B, MLLT6, KMT2D, KHNYN, IQSEC1, FAM78A, KLC1, ATG2A, TRRAP, GRK2, KDM4B, OBSCN, KMT2B, ARHGEF18, TRAPPC10, ZNF767P, PHF12, WASH5P, SBF1, DNHD1, NBEAL2, CDK13, UBR4,
STAG3L1, PRRC2B, PHF2, SRRM2, RBM33, ASXL1, CIC, DNM2, SMCR8, SIPA1, PI4KAP2, UBN1, DNAH1, MARF1, RERE, CELF1, BRF1, MKNK2, SORL1, MYO9B, TRAPPC12, PI4KA, AKAP8L, ACSS1, MAP3K2,
RNF216, FBRSL1, STAG3L5P, ANKRD33B, MAPK8IP3, DCAF8, MSL2, DGKQ, EP400, LENG8, MZF1, KDM3B, PKD1P1, ZNF783, TEP1, SIDT2, DDX17, KLF13, SEC16A, PLEKHG1, DIDO1, JADE2, SIDT1, ARHGEF1, LEMD2,
KDM5C, PCNX3, KIF21B, KLHL36, ETS1, PWWP2A, FOXK1, SZT2, UBR5, USP19, MECP2, GIGYF1, SLC12A9, TUBGCP6, ARHGAP45, CAMK1D, PLEC, BICRA, CDAN1, TATDN2, ANKMY1, LRP10, ARAP1, ATP13A1, SMCHD1,
RASAL3, SNRNP200, SECISBP2, RNF31, MRNIP, NLRC5, GOLGA2P5, BRWD3, ADAR, ABCC1, SEMA4D, PAN2, ZBTB37, PPP6R2, TP53I11, SEPTIN9, ZBTB40, SPG11, AKNA, OGT, UNKL, FBRS, MAP3K5, PRRC2A, SETD1B,
GMIP, FOXO4, ATM, RFX1, ITPR3, UBAP1L, TSC1, WDR27, PRR12, STAT6, TLE3, HPS4, RAB11FIP4, TRIM66, NISCH, BAZ2A, FMNL1, MTMR3, POLM, ATP2A3, PARP12, KANSL1, MAU2, AC125232.1, PHRF1,
AKT2, SMG1, ZSCAN29, CFLAR, NLRP1, TNK2, ANKHD1, ZNF672, ALOX12, UVSSA, IKBKB, FAM53B, MAP3K10, LINGO3, EZH1, PPP1R3E, CACTIN, SLC6A6, PRSS53, DOT1L, TMEM131, SARM1, POU2F1, FGD2, SCAF8,
TRIM11, GPCPD1, TRIM65, RP11-958N24.1, XRCC3, PKD1P6, ZBTB22, PRKCB, VPS13D, ZNF862, STK40, ZC3H4, ENTPD4, ANKRD11, ADD1, RAPGEF1, SIN3B, STX16-NPEPL1, ATG2B, SMAP2, DGKD, UPF1, PPP6R1, SH3GLB2, MBD6,
MAVS, HDAC4, ZNF646, ABHD16B, AC006014.8, RP11-262H14.5, RP11-848G14.5, ZKSCAN1, EPB41, CCDC88C, TMEM268, ARID1A, ZBTB4, MS4A4E, CYTH1, GMEB2, DOP1B, RP4-816N1.8, CRTC1, MIB2, ZC3H18, MTHFR, XPO6, OSBPL2, SF1,
DENND4B, ITPR1, NKTR, RP11-1212A22.1, ZDHHC18, CTB-133G6.1, PACS1, TBC1D10B, DOCK8, WWC3, NSUN5P1, ARF1P2, NTNG2, ARID1B, REXO1, HEMK1, ARHGAP27, RNASEL, LOC440461, BTN3A1, PLXNA3, ACIN1, LDB1, FBXO46, CHST11,
PRPF8, GATAD2A, H6PD, FZR1, STIMATE-MUSTN1, WDR26, POU5F1P3, FLYWCH1, ZNF746, SIK3, SH3BP2, MYH9, TRAK1, CARMIL2, PCSK7, PCNX1, FCHSD1, SYNE1, GGA3, RNF44, ZNF707, RP11-274B21.4, SYNGAP1, BRD9, ZNF592,
CSNK1G2, MAP4K2, NUP210, POM121, MTCYBP23, CREBBP, ANKRD13D, RAVER1, SLC15A4, JMJD7-PLA2G4B, MARK3, RREB1, SMAD4, CTDP1, SSH2, SETD1A, MAPK14, FNBP4, MYO18A, SBNO2, ZNRF2, SETD5, BRD4, ZFC3H1, IKZF3
